# GOBP_ANTEROGRADE_AXONAL_TRANSPORT_OF_MITOCHONDRION

Organism: Mus musculus
Source: MSigDB 2026.2.Mm, GO biological process

anterograde axonal transport of mitochondrion

Members (7):
Kif5c, Kif5a, Agtpbp1, Kif5b, Agbl4, Fez1, Kifc2

Exact source: GO:0098957
